# diclofenac epolamine

Organism: Homo sapiens
Source: DSigDB
Evidence: approved drug, PubChem bioassay activity

Targets (2):
- PTGS1 (prostaglandin-endoperoxide synthase 1)
- PTGS2 (prostaglandin-endoperoxide synthase 2)
